# regulation of phospholipase A2 activity

Organism: Homo sapiens
Source: Harmonizome dataset GO Biological Process Annotations 2023
Set type: biological process
Association: gene-biological process associations from curated gene annotations
Measurement: association by literature curation

Any process that modulates the activity of the enzyme phospholipase A2. (Gene Ontology, GO_0032429)

Genes (8):
AGTR1, ANXA1, ANXA8, ANXA8L1, AVPR1B, LRP1, PLA2R1, PLAA

Link: http://amigo.geneontology.org/amigo/term/GO_0032429
